# Macrophage, Intervertebral disc

Organism: Homo sapiens
Source: CellMarker 2.0
Tissue: Intervertebral disc
Condition: normal

Marker genes (4):
- CD68 (CD68 molecule): experiment (PMID 18673547)
- CD163 (CD163 molecule): experiment (PMID 29031872)
- CCR7 (C-C motif chemokine receptor 7): experiment (PMID 29031872)
- MRC1 (mannose receptor C-type 1): reported as CD206; experiment (PMID 29031872)

Cell Ontology: CL:0000235
Papers: Intervertebral disc cells as competent phagocytes in vitro: implications for cell death in disc degeneration. Arthritis research & therapy 2008 (PMID 18673547) | Accumulation and localization of macrophage phenotypes with human intervertebral disc degeneration. The spine journal : official journal of the North American Spine Society 2017 (PMID 29031872)
